Organism: Xenopus laevis
Source: Gene Ontology annotations
Aspect: biological process
Evidence codes: ISS sequence or structural similarity

Genes annotated directly (2):
- smyd2.S (SET and MYND domain containing 2 S homeolog): acts upstream of or within, ISS
- smyd2.L (SET and MYND domain containing 2 L homeolog): acts upstream of or within, ISS

GO term: peptidyl-lysine dimethylation
The methylation of peptidyl-lysine to form peptidyl-N6,N6-dimethyl-L-lysine.
Identifier: GO:0018027
Parent terms: is a peptidyl-lysine methylation
